GO term: vacuolar proton-transporting V-type ATPase, V1 domain
Species: Saccharomyces cerevisiae S288C
Database: Gene Ontology annotations
Description: The V1 domain of a proton-transporting V-type ATPase found in the vacuolar membrane.
Identifier: GO:0000221
Synonyms: vacuolar hydrogen ion-transporting ATPase V1 domain
Parent terms: is a proton-transporting V-type ATPase, V1 domain; part of vacuolar proton-transporting V-type ATPase complex
Aspect: cellular component
Evidence codes: IBA biological aspect of ancestor; IDA direct assay; IEA electronic annotation; TAS traceable author statement

Genes annotated directly (8):
- VMA1 (H(+)-transporting V1 sector ATPase subunit A): part of, IDA PMID:1530931; IDA PMID:2478556; IDA PMID:25971514; IDA PMID:27295975; 2 more
- VMA10 (H(+)-transporting V1 sector ATPase subunit G): part of, IDA PMID:16774922; IDA PMID:25971514; IDA PMID:27295975; IBA
- VMA13 (H(+)-transporting V1 sector ATPase subunit H): part of, TAS PMID:10224039; IDA PMID:25971514; IDA PMID:27295975; TAS PMID:9442887; 2 more
- VMA2 (H(+)-transporting V1 sector ATPase subunit B): part of, IDA PMID:2478556; IDA PMID:25971514; IDA PMID:27295975; IDA PMID:2857169; 1 more
- VMA4 (H(+)-transporting V1 sector ATPase subunit E): part of, IDA PMID:16774922; IDA PMID:25971514; IDA PMID:27295975; IBA
- VMA5 (H(+)-transporting V1 sector ATPase subunit C): part of, TAS PMID:10224039; IDA PMID:25971514; TAS PMID:9442887; IBA
- VMA7 (H(+)-transporting V1 sector ATPase subunit F): part of, TAS PMID:10224039; IDA PMID:25971514; IDA PMID:27295975; TAS PMID:9442887
- VMA8 (H(+)-transporting V1 sector ATPase subunit D): part of, IDA PMID:25971514; IDA PMID:27295975
